# enhanced learning

Organism: Mus musculus
Source: Mouse Genome Informatics, Mammalian Phenotype annotations of single-gene genotypes

enhanced ability to aquire lasting change in behavior that is the result of experience

Genes whose perturbation gives this phenotype (3):
- Nlgn3 (neuroligin 3): Nlgn3<tm2.1Sud>/Y PMID:24995986; Nlgn3<tm1Sud>/Y PMID:24995986
- Pde4b (phosphodiesterase 4B, cAMP specific): Pde4b<enu1H>/Pde4b<enu1H> PMID:26272049
- Slc9a5 (solute carrier family 9 (sodium/hydrogen exchanger), member 5): Slc9a5<tm1Smoc>/Slc9a5<tm1Smoc> PMID:28981195

Further genes annotated to more specific terms (15):
- Mapt (microtubule-associated protein tau)
- Wfs1 (wolframin ER transmembrane glycoprotein)
- Pdxp (pyridoxal (pyridoxine, vitamin B6) phosphatase)
- Gpr88 (G-protein coupled receptor 88)
- Ecrg4 (ECRG4 augurin precursor)
- Lpar5 (lysophosphatidic acid receptor 5)
- Folh1 (folate hydrolase 1)
- Lrfn2 (leucine rich repeat and fibronectin type III domain containing 2)
- Septin14 (septin 14)
- Chrnb2 (cholinergic receptor nicotinic beta 2 subunit)
- Ubr1 (ubiquitin protein ligase E3 component n-recognin 1)
- Fyn (Fyn proto-oncogene, Src family tyrosine kinase)
- C3 (complement component 3)
- Nlrp6 (NLR family, pyrin domain containing 6)
- Ank2 (ankyrin 2, brain)

Identifier: MP:0012314
Parent terms: is a abnormal learning/memory/conditioning
Child terms with annotated genes: enhanced spatial learning (11); enhanced avoidance learning behavior (5)
